# PMC7393105-42003 2020 1124 MOESM6 ESM.xlsx-genes Up Newborn MET humanASD-Gene Symbol MET

Organism: Homo sapiens
Source: Enrichr library Rummagene kinases
Set type: gene sets mined from supplementary tables of open-access papers
Resource: https://rummagene.com/

Genes (289):
RPGRIP1L, INKA2, SDSL, TUBA4A, CLN3, PLA2G6, PDIA4, MPP2, NDE1, TNFRSF11B, RPS6KL1, GABRA1, SLC35F2, DTNA, KCNV1, HSPA5, HERC3, IL6ST, NEK6, CNTNAP1, PPARGC1A, HPCAL4, CPEB3, N4BP3, GBP2,
TMEM135, NECAB1, INPPL1, PPP1R3B, POLL, PNMA2, FAM111A, MCFD2, LSS, ITCH, FAAH, TMEM47, FADS6, MLIP, CDC42EP2, FKBP14, SH3D19, NUPR2, ERO1B, PCDH18, SDF2L1, SSTR1, ERAP1, DOK5, RRM2B,
MECR, SC5D, FAM184A, GLS2, C2CD2, STXBP5L, PPBP, EMILIN1, HSPB8, COBLL1, MRPL45, PTK2B, GBP3, ANXA3, XBP1, DSE, HCRTR2, FAM120C, GRM8, GPR137B, PXDC1, LIX1, MEOX2, HMGCS1, DNAJC3,
SLC2A6, SLC25A40, MTMR11, NR3C1, GRIN2A, NFYA, PPP1R18, SLC35B4, CD274, TRIM14, USP13, LMAN2L, CCDC81, AKAP10, IFT80, KCNC2, SFXN4, GLRB, KCNG3, KMT5A, SEMA3G, DOP1B, MVK, SLC38A5, NRN1,
KCNN3, GPR37, HCRTR1, SESN2, GLRA3, ABCD4, GIT2, CHN1, TRPV3, EPS15, CANX, EPHB6, MATN2, NTSR2, ELAVL2, FA2H, KLHL3, ADAM9, GRAMD2A, ZCCHC7, GRM1, TOR4A, CHMP3, SKAP2, ARHGAP45,
LRRTM4, MTTP, PHACTR2, L3MBTL3, STARD4, TOR1AIP2, LUZP2, TMEM150C, UHRF2, BCAN, B4GALT6, ACLY, DHCR24, GPR176, HLTF, PLCB3, RNF103-CHMP3, LMBRD1, ABHD3, ANTXR2, CMC2, FPR1, PACSIN2, CBLN4, USP33,
RBM20, FLII, CFD, ACRBP, OTUD1, SLC24A2, NARF, ADAM17, THAP2, SV2B, IL33, FSTL3, HSPH1, WDR86, ACSBG1, FAM114A2, GPR137C, HPN, PIP4K2A, GPC5, SATB1, SLC6A7, GBP1, EPB41L2, OXNAD1,
NUS1, KCNAB1, SLC9A9, TMEM200B, ATP2A2, OXTR, MID2, RRBP1, HSP90B1, CALR, CACNB4, TCIRG1, ZBTB10, NUP93, ERLIN1, FGD4, CFLAR, CCNG1, PDIA6, SLC39A10, CD180, PDZD2, CCDC61, ARAP2, PLEKHG1,
FAM161B, PTGER3, GFAP, TMTC4, MAP3K5, RYR2, NPY1R, SWAP70, HSPA12B, DCUN1D2, GPRC5A, SLC33A2, CD93, CDKN2C, PPARGC1B, TTLL7, ADAMTSL2, BMPER, NCAPG2, TRPC3, DHRS3, ARHGAP18, GPT2, SAMD12, SHISA9,
BCL6, ZFPM2, CADPS2, ARID3A, LPP, CHML, ELOVL6, KLHDC8B, MAP6D1, CLEC14A, CYYR1, XPOT, FDPS, PRC1, CHORDC1, AP5Z1, FERMT3, DNAI4, KCNH5, TSPAN2, PHF10, MLC1, SIAE, SLC35A5, ARL15,
TOM1L2, CCDC34, TMEM63C, ZFR, STAMBPL1, HSP90B2P, BICRAL, PTH2R, RAB21, DBNDD2, PAQR9, ADD3, KDM1B, SLC38A11, TMOD3, AQP4, HNRNPM, PIGA, GUCY1B1, RGS19, ZC4H2, ENOPH1, NFU1, KLHDC1, TOP1,
SLC1A4, EML2, DTX3L, SCN9A, KLF9, KBTBD7, ENTPD3, CNTN6, RIN1, KCTD21, DDR2, VSTM2B, NABP1, SLC16A7

Study: PMC7393105
